Organism: Homo sapiens
Source: DISEASES (Jensen lab), knowledge channel; confidence from 1 to 5

Genes annotated directly (1):
- ABCC2 (ATP binding cassette subfamily C member 2): confidence 5, MedlinePlus

Genes annotated directly: confidence 4, UniProtKB-KW (15):
- AKR1D1 (aldo-keto reductase family 1 member D1)
- AMACR (alpha-methylacyl-CoA racemase)
- CYP7B1 (cytochrome P450 family 7 subfamily B member 1)
- HSD3B7 (hydroxy-delta-5-steroid dehydrogenase, 3 beta- and steroid delta-isomerase 7)
- KIF12 (kinesin family member 12)
- MYO5B (myosin VB)
- PSKH1 (protein serine kinase H1)
- SEMA7A (semaphorin 7A (JohnMiltonHagen blood group))
- SLC25A13 (solute carrier family 25 member 13)
- SLC51A (solute carrier family 51 member A)
- TJP2 (tight junction protein 2)
- USP53 (ubiquitin specific peptidase 53)
- VPS33B (VPS33B late endosome and lysosome associated)
- VPS50 (VPS50 subunit of EARP/GARPII complex)
- ZFYVE19 (zinc finger FYVE-type containing 19)

Genes annotated directly: confidence 5, MedlinePlus | confidence 4, UniProtKB-KW (4):
ABCB11 ABCB4 ATP8B1 NR1H4

Further genes annotated to more specific terms (9):
BCS1L, ANK1, SPTB, JAG1, ABCA2, NOTCH2, SLC4A1, EPB42, SPTA1

Term: cholestasis
A bile duct disease that is characterized by where bile cannot flow from the liver to the duodenum.
Identifier: DOID:13580
Synonyms: bile duct obstruction; bile duct obstructions; bile occlusion; Biliary Stases; biliary stasis; cholestases
Parent terms: is a bile duct disease
Child terms with annotated genes: congenital bile acid synthesis defect (2); GRACILE syndrome (1); obstructive jaundice (5); intrahepatic cholestasis (23)
